# positive regulation of protein localization to early endosome

Organism: Sus scrofa
Source: Gene Ontology annotations
Aspect: biological process
Evidence codes: IBA biological aspect of ancestor; IEA electronic annotation

Any process that activates or increases the frequency, rate or extent of protein localization to early endosome.

Genes annotated directly (6):
- MSN (moesin): involved in, IBA
- DTX3L (deltex E3 ubiquitin ligase 3L): involved in, IEA
- NF2 (NF2, moesin-ezrin-radixin like (MERLIN) tumor suppressor): involved in, IBA
- RDX (radixin): involved in, IBA
- EGF (epidermal growth factor): involved in, IEA
- EZR (ezrin): involved in, IBA; IEA

Identifier: GO:1902966
Synonyms: positive regulation of protein localisation in early endosome; positive regulation of protein localisation to early endosome; positive regulation of protein localization in early endosome; up regulation of protein localisation in early endosome; up regulation of protein localisation to early endosome; up regulation of protein localization in early endosome
Parent terms: is a regulation of protein localization to early endosome; is a positive regulation of protein localization to endosome
Regulates: positively regulates protein localization to early endosome
